Organism: Homo sapiens
Source: Harmonizome dataset PFOCR Pathway Figure Associations 2023
Set type: pathway

Genes (33):
IRF3, KLF2, CEBPB, ZFP36, G6PD, GDF15, CREBBP, SP1, IL11, IL12A, RELB, RELA, MEOX2, CEBPA, CEBPD, NCOR1, MT1E, EP300, PTGS2, KAT2B, JUN, MYC, GADD45G, NFE2L2, HOXB7,
CHIC1, CDKN1A, TP63, E2F1, VAV1, CEBPE, FOXL2, NFKBIZ

Set: PMC3022823__F9
FBPA clustering on gene expression in the bystander response (Pathway Figure Optical Character Recognition, )
Study: PMC3022823
Link: https://pfocr.wikipathways.org/figures/PMC3022823__F9.html
